# TG(20:2n6/18:3(6Z,9Z,12Z)/20:4(8Z,11Z,14Z,17Z))

Organism: Homo sapiens
Source: Harmonizome dataset HMDB Metabolites of Enzymes
Set type: metabolite
Association: protein-metabolite associations by manual literature curation
Measurement: association by literature curation

Genes (34):
APOA1, APOA4, APOA5, APOB, APOC3, APOE, CD36, CEL, CES1, CETP, CPT1A, CPT1B, CPT2, DGAT1, DGAT2, LIPA, LIPC, LIPE, LIPF, LIPG, LPL, MGLL, MOGAT1, MOGAT2, MOGAT3,
MTTP, P4HB, PLB1, PNLIP, PNLIPRP1, PNLIPRP2, PNPLA3, PNPLA4, SLC27A1

Link: http://www.hmdb.ca/metabolites/HMDB53480
